Organism: Homo sapiens
Source: Enrichr library lncHUB lncRNA Co-Expression
Set type: genes whose expression correlates most with the named gene across public RNA-seq samples
Resource: https://amp.pharm.mssm.edu/lnchub/

Genes (100):
THAP8, KLHDC3, RNASEH2C, SMIM11, C9orf50, ZBED11, IFT43, POLR2J, ERI3, RING1, POLR2F, GEMIN6, TMEM240, SMIM11B, GAREM2, VCF2, TIGD1, ALKBH4, SRRM5, DYNLT2, GADD45GIP1, PRR3, ALKBH2, VPS37D, MCRIP1,
MIIP, FUZ, ARL16, TCEA2, FAM229B, INO80B, HIKESHI, HTRA2, ZNF32, HSD11B1L, GCSH, KHDC1, FMC1, TTC32, CWC15, SPACDR, GPR173, CZIB, MRPS11, RNF25, PFN4, TMEM42, PURG, CCDC124, NAA38,
PEX39, PSME3IP1, CUEDC2, CDKL3, ZNF821, BCL7C, SMARCD3, CNBD2, COA5, VAX2, TBCB, USE1, FKBP8, MRPL53, WBP1, PRAF2, ACYP2, COA8, BANF1, LIN37, CORT, ZMAT5, RNF208, MRPS21, C11orf68,
CASKIN1, PCBP4, POLR2I, FDX2, POP5, ING4, PRADC1, ZNHIT1, TZMP1, ANKRD13C-DT, ARL3, ELP5, ATAT1, PCED1A, FAM181B, UBXN1, BEX3, ZNF428, BRICD5, NDUFAF8, DGUOK, CAMTA1, INO80B-WBP1, UCK1, C2orf76

Gene set: LAPTM4A-DT
